DNA deamination
Canis lupus familiaris, Gene Ontology annotations

The removal of an amino group from a nucleotide base in DNA. An example is the deamination of cytosine to produce uracil.

Identifier: GO:0045006
Parent terms: is a DNA modification
Child terms with annotated genes: DNA cytosine deamination (4)
Aspect: biological process
Evidence codes: IEA electronic annotation

Genes annotated directly (1):
- EXOSC4 (exosome component 4): involved in, IEA

Further genes annotated to more specific terms (4):
AICDA, APOBEC3Z1, APOBEC3Z3, CDADC1
